Organism: Rattus norvegicus
Source: Rat Genome Database disease ontology annotations
Evidence codes: ISO sequence orthology

Genes annotated directly (2):
- Pdgfa (platelet derived growth factor subunit A): ISO from CTD PMID:18635661
- Pth (parathyroid hormone): ISO from CTD PMID:18635661

Further genes annotated to more specific terms (95):
- Egr1 (early growth response 1)
- Igsf1 (immunoglobulin superfamily, member 1)
- Tshr (thyroid stimulating hormone receptor)
- Ep300 (EP300 lysine acetyltransferase)
- Syn1 (synapsin I)
- Ezh2 (enhancer of zeste 2 polycomb repressive complex 2 subunit)
- Foxe1 (forkhead box E1)
- Spag17 (sperm associated antigen 17)
- Pax8 (paired box 8)
- Nefh (neurofilament heavy chain)
- Nkx2-1 (NK2 homeobox 1)
- Dna2 (DNA replication helicase/nuclease 2)
- Hpca (hippocalcin)
- Gpc3 (glypican 3)
- Samd9 (sterile alpha motif domain containing 9)
- Duoxa2 (dual oxidase maturation factor 2)
- Ttf1 (transcription termination factor 1)
- Cldn9 (claudin 9)
- Retsat (retinol saturase)
- Iyd (iodotyrosine deiodinase)
- Rnf125 (ring finger protein 125)
- Tubb1 (tubulin, beta 1 class VI)
- Ghrhr (growth hormone releasing hormone receptor)
- Ddx11 (DEAD/H-box helicase 11)
- Tg<rdw>
- Lhx3 (LIM homeobox 3)
- Tpo (thyroid peroxidase)
- Rnpc3 (RNA-binding region (RNP1, RRM) containing 3)
- Ctnnb1 (catenin beta 1)
- Pou1f1 (POU class 1 homeobox 1)
- Tshb (thyroid stimulating hormone subunit beta)
- Irs4 (insulin receptor substrate 4)
- Mapt (microtubule-associated protein tau)
- Trhr (thyrotropin releasing hormone receptor)
- Larp7 (La ribonucleoprotein 7, transcriptional regulator)
- Wdr36 (WD repeat domain 36)
- Ankrd26 (ankyrin repeat domain 26)
- Duox2 (dual oxidase 2)
- Ghrh (growth hormone releasing hormone)
- Ofd1 (Ofd1 centriole and centriolar satellite protein)
- Zfp711 (zinc finger protein 711)
- Thra (thyroid hormone receptor alpha)
- Nefm (neurofilament medium chain)
- Slc5a5 (solute carrier family 5 member 5)
- Inhbb (inhibin subunit beta B)
- Nsd1 (nuclear receptor binding SET domain protein 1)
- Tshr<em1Mlit>
- Gnas (GNAS complex locus)
- Fibp (FGF1 intracellular binding protein)
- Prkar1a (protein kinase cAMP-dependent type I regulatory subunit alpha)
- Ghsr (growth hormone secretagogue receptor)
- Kat6b (lysine acetyltransferase 6B)
- Gpc4 (glypican 4)
- Dync1h1 (dynein cytoplasmic 1 heavy chain 1)
- Sbds (Sbds, ribosome maturation factor)
- Gh1 (growth hormone 1)
- Iars2 (isoleucyl-tRNA synthetase 2, mitochondrial)
- Runx2 (RUNX family transcription factor 2)
- Brca2 (BRCA2, DNA repair associated)
- Arid1b (AT-rich interaction domain 1B)
- G6pd (glucose-6-phosphate dehydrogenase)
- Nefl (neurofilament light chain)
- Btk (Bruton tyrosine kinase)
- Wdr44 (WD repeat domain 44)
- Ppargc1a (PPARG coactivator 1 alpha)
- Igfals (insulin-like growth factor binding protein, acid labile subunit)
- Ptchd1 (patched domain containing 1)
- H1f4 (H1.4 linker histone, cluster member)
- Sall1 (spalt-like transcription factor 1)
- Hbb-b1 (hemoglobin, beta adult major chain)
- Atp5pd (ATP synthase peripheral stalk subunit d)
- Otof (otoferlin)
- Diaph1 (diaphanous-related formin 1)
- Sox3 (SRY-box transcription factor 3)
- Kcnj10 (potassium inwardly-rectifying channel, subfamily J, member 10)
- Igf1 (insulin-like growth factor 1)
- Bglap (bone gamma-carboxyglutamate protein)
- Foxi1 (forkhead box I1)
- Dnmt3a (DNA methyltransferase 3 alpha)
- Slc26a7 (solute carrier family 26 member 7)
- Nkx2-5 (NK2 homeobox 5)
- Fos (Fos proto-oncogene, AP-1 transcription factor subunit)
- Glis3 (GLIS family zinc finger 3)
- Ube3b (ubiquitin protein ligase E3B)
- Ghr (growth hormone receptor)
- Tg (thyroglobulin)
- Tbl1x (transducin (beta)-like 1 X-linked)
- Slc26a4 (solute carrier family 26 member 4)
- Ngfr (nerve growth factor receptor)
- Med12 (mediator complex subunit 12)
- Prps1 (phosphoribosyl pyrophosphate synthetase 1)
- Arpc5 (actin related protein 2/3 complex, subunit 5)
- Adnp (activity-dependent neuroprotector homeobox)
- Smarca2 (SWI/SNF related BAF chromatin remodeling complex subunit ATPase 2)
- Otx2 (orthodenticle homeobox 2)

Disease: Endocrine Bone Diseases
Diseases of the bones related to hyperfunction or hypofunction of the endocrine glands.
Identifier: DOID:9007819
Synonyms: Endocrine Bone Disease
Parent terms: is a bone disease; is a endocrine system disease
Child terms with annotated genes: congenital hypothyroidism (65); isolated growth hormone deficiency (21); acromegaly (4); Gigantism (12)
